allergic symptom
Homo sapiens, Enrichr library DisGeNET

Set type: genes associated with a disease
Resource: https://www.disgenet.org

Genes (20):
- CHIA (chitinase acidic)
- HDC (histidine decarboxylase)
- HRH1 (histamine receptor H1)
- IFNG (interferon gamma)
- IL13 (interleukin 13)
- IL17A (interleukin 17A)
- IL18 (interleukin 18)
- IL21 (interleukin 21)
- IL2RA (interleukin 2 receptor subunit alpha)
- IL4 (interleukin 4)
- ISG20 (interferon stimulated exonuclease gene 20)
- NFKB1 (nuclear factor kappa B subunit 1)
- NOD2 (nucleotide binding oligomerization domain containing 2)
- NPSR1 (neuropeptide S receptor 1)
- PVALB (parvalbumin)
- RNASE3 (ribonuclease A family member 3)
- SERPING1 (serpin family G member 1)
- SPP1 (secreted phosphoprotein 1)
- TLR2 (toll like receptor 2)
- UBD (ubiquitin like modifier D)
